4-aminobutyrate:pyruvate transaminase activity
Arabidopsis thaliana, Gene Ontology annotations

Catalysis of the reaction: 4-aminobutanoate + pyruvate = succinate semialdehyde + alanine. Also converts glyoxylate to glycine.

Identifier: GO:0034387
Parent terms: is a transaminase activity
Aspect: molecular function
Evidence codes: IEA electronic annotation

Genes annotated directly (1):
- POP2 (Pyridoxal phosphate (PLP)-dependent transferases superfamily protein): enables, IEA
